Organism: Caenorhabditis elegans
Source: WormBase development annotations

Genes expressed at this stage: WBPaper00040986 (56):
alr-1 ama-1 attf-4 C25D7.10 C50F7.5 cdc-5L ceh-16 ceh-21 ceh-41 ceh-43 ceh-6 cep-1 cnd-1 dhhc-10 die-1 dsl-1 egl-27 egl-5 elt-1 elt-6 eor-1 F21D5.9 fkh-4 gadr-1 ges-1
glp-1 lin-26 lin-39 lsy-27 mab-5 madf-10 mnm-2 moe-3 myrf-2 nfyb-1 nhr-171 nhr-23 nhr-25 nhr-49 nhr-68 nhr-69 pal-1 pgp-3 pha-4 R144.3 rad-54.L2 rbm-26 saeg-2 sdz-28 sup-37
swsn-7 tbx-8 tps-2 ttx-3 unc-130 zip-8

Life stage: 500 min post first-cleavage Ce
The time period encompassing the 500th minute post first cleavage at 20 Centigrade with respect to Sulston's lineage tree.
Identifier: WBls:0000611
Parent terms: is a occurrent; is a C. elegans life stage occurring during 2-fold embryo; part of 2-fold embryo Ce
